Resolution of D-Loop Structures
Homo sapiens, miEAA, miRPathDB Reactome mature

microRNAs (7):
- hsa-miR-192-5p
- hsa-miR-193b-3p
- hsa-miR-215-5p
- hsa-miR-3144-3p
- hsa-miR-493-3p
- hsa-miR-550b-2-5p
- hsa-miR-99b-3p
